GO term: post-transcriptional tethering of RNA polymerase II gene DNA at nuclear periphery
Species: Caenorhabditis elegans
Database: Gene Ontology annotations
Description: The chromosome organization process in which the DNA sequence containing a gene transcribed by RNA polymerase II is maintained in a specific location at the nuclear periphery even after transcription has been repressed.
Identifier: GO:0000973
Synonyms: posttranscriptional tethering of RNA polymerase II gene DNA at nuclear periphery
Parent terms: is a transcription-dependent tethering of RNA polymerase II gene DNA at nuclear periphery
Aspect: biological process
Evidence codes: IBA biological aspect of ancestor

Genes annotated directly: involved in, IBA (4):
- C27F2.10 (PCI domain-containing protein 2 homolog)
- npp-10 (Nuclear pore complex protein Nup98)
- npp-5 (Nuclear pore complex protein 5)
- npp-6 (NUP160 middle TPR domain-containing protein)
